Relations of Homo sapiens GRM6 in curated interaction databases, through Pathway Commons

GRM6 interacts with CLK1 (BioGRID) [PMID 26167880]; GNAO1 (HPRD) [PMID 11124982]; STXBP5L (BioGRID) [PMID 25002582].